Cell type: Liver progenitor cell, Liver, Liver Cancer
Species: Mus musculus
Database: CellMarker 2.0
Papers: Genome-Wide CRISPR Screen Identifies Regulators of Mitogen-Activated Protein Kinase as Suppressors of Liver Tumors in Mice. Gastroenterology 2016 (PMID 27956228)
Tissue: Liver
Condition: Liver Cancer

Marker genes (2):
- Sox9 (SRY (sex determining region Y)-box 9): experiment (PMID 27956228)
- Hmga2 (high mobility group AT-hook 2): experiment (PMID 27956228)
